# ghrelin secretion

Organism: Homo sapiens
Source: Gene Ontology annotations
Aspect: biological process
Evidence codes: IEA electronic annotation; ISS sequence or structural similarity

The regulated release of ghrelin from a cell. Ghrelin is a 28 amino acid hunger-stimulating peptide hormone.

Genes annotated directly (2):
- GHSR (growth hormone secretagogue receptor): involved in, IEA
- FFAR4 (free fatty acid receptor 4): involved in, ISS; IEA

Identifier: GO:0036321
Parent terms: is a peptide hormone secretion
